PIGBOS1 (Homo sapiens): relations recorded in curated interaction databases

PIGBOS1 interacts with CLCC1 (IntAct) [PMID 31653868].